# retrograde vesicle-mediated transport, Golgi to endoplasmic reticulum

Organism: Gallus gallus
Source: Gene Ontology annotations
Aspect: biological process
Evidence codes: IBA biological aspect of ancestor; IEA electronic annotation; ISS sequence or structural similarity

The directed movement of substances from the Golgi back to the endoplasmic reticulum, mediated by vesicles bearing specific protein coats such as COPI or COG.

Genes annotated directly (2):
- KDELR2 (KDEL endoplasmic reticulum protein retention receptor 2): involved in, IEA; ISS
- RAB6A (RAB6A, member RAS oncogene family): involved in, ISS; IBA

Genes annotated directly: involved in, IBA (9):
- ERGIC3 (ERGIC and golgi 3)
- SCFD1 (sec1 family domain containing 1)
- COPG2 (coatomer protein complex subunit gamma 2)
- COPA (coatomer protein complex subunit alpha)
- ATP9A (ATPase phospholipid transporting 9A (putative))
- ERGIC1 (endoplasmic reticulum-golgi intermediate compartment 1)
- STX18 (syntaxin 18)
- ATP9B (ATPase phospholipid transporting 9B (putative))
- RER1 (retention in endoplasmic reticulum sorting receptor 1)

Genes annotated directly: involved in, IEA (12):
ARF1, ARF3, ARFGAP2, COG3, COG7, HTT, KDELR3, LMAN2, PITPNB, PSMD14, TMF1, UVRAG

Genes annotated directly: involved in, IEA; IBA (8):
- ARCN1 (archain 1)
- BNIP1 (BCL2 interacting protein 1)
- COPE (coatomer protein complex subunit epsilon)
- COPZ1 (coatomer protein complex subunit zeta 1)
- NBAS (neuroblastoma amplified sequence)
- RINT1 (RAD50 interactor 1)
- SEC22B (SEC22 homolog B, vesicle trafficking protein)
- TMEM115 (transmembrane protein 115)

Genes annotated directly: involved in, IBA; IEA (4):
- BICD2 (BICD cargo adaptor 2)
- ERGIC2 (ERGIC and golgi 2)
- COPB2 (coatomer protein complex subunit beta 2)
- GBF1 (golgi brefeldin A resistant guanine nucleotide exchange factor 1)

Identifier: GO:0006890
Synonyms: cis-Golgi to rough endoplasmic reticulum transport; cis-Golgi to rough endoplasmic reticulum vesicle-mediated transport; cis-Golgi to rough ER transport; cis-Golgi to rough ER vesicle-mediated transport; retrograde (Golgi to ER) transport; retrograde transport, Golgi to endoplasmic reticulum
Parent terms: is a Golgi vesicle transport
